GO term: oxidized DNA binding
Species: Mus musculus
Database: Gene Ontology annotations
Description: Binding to a DNA region containing an oxidized residue.
Identifier: GO:0032356
Synonyms: oxidised DNA binding
Parent terms: is a damaged DNA binding
Child terms with annotated genes: oxidized purine DNA binding (10); oxidized pyrimidine DNA binding (1)
Aspect: molecular function
Evidence codes: IEA electronic annotation; ISO sequence orthology

Genes annotated directly (1):
- Xrcc1 (X-ray repair complementing 1): enables, IEA; ISO

Further genes annotated to more specific terms (10):
- Pot1b (protection of telomeres 1B)
- Pot1a (protection of telomeres 1A)
- Mutyh (mutY DNA glycosylase)
- Wrn (Werner syndrome RecQ like helicase)
- Blm (Bloom syndrome, RecQ like helicase)
- Msh6 (mutS homolog 6)
- Ogg1 (8-oxoguanine DNA-glycosylase 1)
- Recql4 (RecQ protein-like 4)
- Msh2 (mutS homolog 2)
- Rps3 (ribosomal protein S3)
